Compound: meperidine
Species: Homo sapiens
Database: DSigDB
Evidence: approved drug, PubChem bioassay activity

Targets (1):
- OPRM1 (opioid receptor mu 1): EC50 9.4 uM
